mitochondrial membrane fission
Saccharomyces cerevisiae S288C, Gene Ontology annotations

A process that is carried out at the cellular level which results in the separation of a single continuous mitochondrial membrane into two membranes and contributes to mitochondrial fission.

Identifier: GO:0090149
Synonyms: membrane fission involved in mitochondrial fission; mitochondrial membrane scission
Parent terms: is a membrane fission; part of mitochondrial fission
Aspect: biological process
Evidence codes: IDA direct assay

Genes annotated directly (1):
- MFI2 (Mfi2p): involved in, IDA (part of mitophagy) PMID:41530540
